oligosaccharide binding (GO:0070492)
Mus musculus, miEAA, GO Annotations indirect mature

microRNAs (17):
mmu-miR-126a-5p mmu-miR-1298-5p mmu-miR-1947-5p mmu-miR-3066-5p mmu-miR-3071-5p mmu-miR-3097-3p mmu-miR-329-3p mmu-miR-3473d mmu-miR-362-3p mmu-miR-377-3p mmu-miR-434-3p mmu-miR-453 mmu-miR-466g mmu-miR-5119 mmu-miR-674-5p mmu-miR-712-5p mmu-miR-717
